Eicosanoid Lipid Synthesis Map WP4335
Mus musculus, Enrichr library WikiPathways 2024 Mouse

Set type: genes taking part in a curated pathway
Resource: https://www.wikipathways.org/

Genes (9):
- Alox5 (arachidonate 5-lipoxygenase)
- Ptgds (prostaglandin D2 synthase (brain))
- Pla2g5 (phospholipase A2, group V)
- Pla2g4b (phospholipase A2, group IVB (cytosolic))
- Ptgs2 (prostaglandin-endoperoxide synthase 2)
- Ptges (prostaglandin E synthase)
- Pla2g4a (phospholipase A2, group IVA (cytosolic, calcium-dependent))
- Pgs1 (phosphatidylglycerophosphate synthase 1)
- Pla2g6 (phospholipase A2, group VI)
